# Charcot-Marie-tooth disease axonal type 2MM

Organism: Homo sapiens
Source: Rat Genome Database disease ontology annotations
Evidence codes: IAGP association of genotype and phenotype

A Charcot-Marie-Tooth disease type 2 characterized by progressive sensorimotor polyneuropathy with age of onset between the first and fifth decade that has material basis in homozygous or compound heterozygous mutation in the COX18 gene on chromosome 4q13.

Genes annotated directly (1):
- COX18 (cytochrome c oxidase assembly factor COX18): IAGP from ClinVar; IAGP from OMIM

Identifier: DOID:0070840
Synonyms: CMT2MM
Parent terms: is a Charcot-Marie-Tooth disease type 2; is a autosomal recessive disease
